Organism: Homo sapiens
Source: Enrichr library TISSUES Experimental 2025
Set type: genes or proteins expressed in a tissue or cell type
Resource: https://tissues.jensenlab.org/Search

Genes (981):
KCND3, RPL37, H1-6, SHISA6, AJAP1, CALHM3, SUSD2, ANXA1, IFNGR2, THSD7B, SGO1, TXNL4A, KLF3, MSX1, KRT75, EDDM3B, PLET1, IFNA6, SPZ1, RSPH14, RAB41, FAM9C, OR13C3, SLC22A25, OLFM4,
TIMM10B, MRAP, THRSP, GPR137, VARS1, TSC22D3, SALL1, RTN4RL2, LMO7, HLA-DOA, ECH1, ZNF224, ZHX1, FAXDC2, SLC35F4, TENT2, SYT5, IFNE, COL19A1, IL36RN, EIF2S1, ADGRL4, IL13RA1, CD1B, MRFAP1,
RNASE9, ARRDC3, SLC17A3, KRT26, H1-7, ARCN1, FAM186A, VOPP1, KHDC1, DDX11, KRT28, TMA7, CDC25A, CTDSP2, MYOF, DRICH1, NLRP13, HMG20B, IFNA8, CNOT12, PNPLA8, TEAD1, PROKR2, CPSF4L, CLPSL2,
RTP5, MYH3, MROH2A, ENO4, IL1RAPL1, TAS1R1, CTXN1, CACNG7, RUNDC3A, CACNA1F, GRIN2D, RGS2, IZUMO3, GPR150, ELP2, STRA6, GOT1L1, KTN1, LRAT, DPH7, HTR1F, LRP11, SIGLECL1, VSTM5, DLX2,
ITGA4, PCYT1B, TAS2R14, HEXB, ZNF239, ULK3, C1QL3, TTLL8, SARAF, EPHX3, DPYSL2, ABHD2, IL25, ENTPD2, SFRP2, APOBEC3H, ZBTB35, CRISPLD2, SAMHD1, HUNK, SLC2A11, TMEM167A, SCGB2B2, UBD, TMEM233,
EFCAB3, SLC23A3, UHMK1, SLITRK5, PRR36, KRT37, CXCL2, DMRTA2, HSP90AB1, DLL3, PRR14L, SELENBP1, TLR2, OR10X1, IFNB1, KRT38, ALCAM, TRPM6, CD52, TUBA3D, CYB5R3, ADGRF5, TUBGCP6, IMP4, NUDT14,
KRT24, CRH, ARV1, GSC2, SH2D5, CLTC, TBATA, MYT1L, LGI1, MOCS2, MCCD1, RPSA, BHLHA9, UBL4B, ATP5PD, MSI1, HSPD1, CTNNA1, NSG1, GUCA1B, FAM234A, OTOG, GPANK1, SLC7A3, SERPINB4,
SLCO1B1, HSPA1A, SMIM20, NXNL1, NOP58, CDC42EP3, OR4N2, ZNF280A, RLN3, LBX1, KRT76, TMPRSS11B, NR2C1, OTOR, UCN, FLNA, TGM5, SLC34A2, KLHL22, TMC2, OR51M1, CFHR3, MEGF11, ZFP36, CIB3,
OR11A1, SCN2B, COX8C, GLYATL2, ABCA3, FAM107A, CTSD, SYNE1, ZNF628, UNC93A, IFNA4, KLHL24, EFNA2, DBX2, TUFM, TMEM171, GALC, LOC102723655, GFRA3, FAM50A, ARHGEF3, KARS1, OR4X2, MRGPRE, LMX1B,
COL20A1, AGBL4, CHRDL2, EHMT1, LYPD2, WARS1, AK3, KRT79, IFNA21, YIPF7, SVOPL, SCGB3A2, CKS2, JMJD7, DLGAP2, FILIP1L, AMTN, PCDHB12, NPY5R, HNF4G, MAP7D2, HHIP, HNRNPA2B1, FLOT1, KERA,
RRH, NPVF, KRT81, XKR6, BDKRB1, NOTO, LMNA, CACNG3, ZNRF1, ACER1, CCNC, TRIM17, IFNA14, MT2A, TRIM72, SSX2, PAX6, LRRC73, KCNC2, HOXB9, TALDO1, PRR33, MRAP2, NEFM, SOST,
IDS, HNRNPK, MFSD6L, SENP6, BIN2, HYAL3, KIAA0319, OR51Q1, TENM2, SSTR3, TARS1, LEKR1, COL6A1, ZNF831, GLI2, FXYD5, MAGEB4, CXCR4, TMEM14B, GPR87, CCDC69, SOWAHA, KRT84, PURG, CNTF,
KRT78, GVQW3, IL36R, ETV1, ZCRB1, GJD4, SMCO1, INSM2, ABI2, GLIS1, AGBL1, FNDC3A, MED13L, RNF19A, IARS1, USF2, KLK14, COL6A3, CARD14, GLT6D1, PCDHB8, ZNF70, ATP6V0E1, KPNA7, PRPH2,
HMGN4, GGN, SPINT2, OAZ1, SPDYE3, DRD1, SOX1, TINAG, CNTD1, PCP4, METTL21C, PCDH17, TDRD1, BTG2, GTF3A, EVI2A, LGALS12, NWD2, USP50, TAFA2, SPDYC, ABCG4, JDP2, RTRAF, MSTN,
SV2B, SAXO5, ABCA12, DRC8, SERF2, CLRN2, PRDM8, EPSTI1, BCCIP, VCP, EPS8L3, AP1G1, SEM1, TMEM248, ZNF664, IFNA10, ACOT4, CEBPZOS, CDH9, SDHAF2, VPS35, HNRNPA1L2, BARHL1, OR2AK2, ATF4,
BOD1, OTUD7A, NCOA4, HMX2, MCF2, COL9A3, NCAN, FAM25G, LRIT3, CLVS1, SOSTDC1, LRRC3B, PPDPF, CMIP, ZCWPW2, BMPR2, RGL2, ERVFRD-1, CDC45, ASTL, IER2, DCAF15, EME1, TRIM61, CEBPD,
FITM1, DQX1, ACHE, UBE2QL1, INSYN2B, PLA2G4D, EXTL1, LRFN2, HEATR9, POGZ, CAMK1G, LRPAP1, ENTREP2, LAP3, IL36A, MAP3K8, RPL13A, HNRNPM, ARHGDIG, PRL, WNK4, CYP46A1, NAB1, GABRB1, NUPR1,
HES2, KRT35, FAM227A, LYSET, ESR2, LHFPL6, PNLIPRP3, NME4, NT5DC4, ZCCHC17, ADAD1, IER3, ADIPOR1, ANKRD1, P2RY4, RHBDL1, TMEM52B, ARHGAP40, IFNA17, KRT25, BLCAP, LGSN, ANHX, INSM1, LRRC63,
DEFB115, CCDC12, TMEM26, XK, RASD2, ENTPD8, HMGCR, TPPP2, IQGAP1, BTNL2, HMGN3, ARMC8, DYNLL2, GABRA4, SPRR1B, DPPA2, SELENOH, GRXCR1, KLHL2, CLRN3, RBFOX2, AADACL4, DCTN2, FSIP1, WIF1,
DDIT4, ABCG5, FXYD2, CIMAP1B, NABP1, DEPDC7, LHX1, ARRDC4, MTCL3, NKPD1, MDM2, NPIPA8, SERF1A, GPR31, RPL5, PKP4, PDK4, DOCK8, SNX31, DENND1C, KHDC3L, TRPM5, SKAP2, ILRUN, ATP5F1A,
SF3B2, SLC22A7, TTC17, PSMD2, TPH2, HAP1, FBXO3, OR1Q1, CUX2, NPS, DNAAF6, CLEC4C, OXER1, MEA1, GAREM2, FERMT3, SESTD1, CCIN, LOC100288966, HAS3, GNG10, CES5A, FOXD3, NR4A1, YWHAZ,
IGLL1, TRIM46, NMD3, ROS1, RPL6, GP2, APMAP, PIGQ, TRIM67, IFNA16, GHSR, IL2RG, ADGRG4, VIM, ILF2, CSRNP3, ANTXR1, NXPH1, ADAMTS20, ZYX, CIB4, N4BP1, MMP26, EIF2S3B, FAM133A,
DDAH2, PSMC2, EIF3CL, PRDX1, CCDC198, ACTL8, CDC42SE1, MCHR1, TEX12, CCT3, TMEM167B, NLRP11, ARPP19, ENOX1, DUSP6, RNF14, ANKRD61, IFNA13, CNTN3, IL13, HMGN2, EMB, WNT6, OR10G3, CLDND2,
MAB21L3, CASTOR2, LASP1, PCGF5, H1-3, DCAF8L1, ANO3, TM4SF19, RETNLB, ADAM29, PRB4, ERP44, ANXA5, ECHS1, SNX10, SERPINB2, AP2A2, KRTAP12-4, BRD2, MED11, ARID4B, RTP2, SPINK8, MMP12, CCDC172,
IFNA2, CNGA2, NDFIP1, HESX1, NPIPA9, UBE2H, NDUFC1, SPANXB1, TMEM101, ITGBL1, BNIP3L, SMCO3, CAPN2, ID1, UNC5CL, P4HB, TOMM7, MORF4L2, CGREF1, IDH3A, CRABP1, URI1, HSPA9, FGF7, PRAME,
GFI1B, GNPTAB, WASHC5, TEN1, HEPN1, NEUROG2, PCDHB6, ZFP42, KRT85, RHOXF2B, RHOXF2, NOBOX, CANX, LENEP, CHRNA4, UCN3, TPI1, KASH5, KRT2, NME2, TM4SF5, PRR13, COPB2, KCNJ10, KRT71,
RTP3, SPRY3, HSP90B1, HCRT, INSRR, KIF1A, PKM, GATA4, NUMA1, GTF2H2C, KRT3, SIM2, CPLX2, MACROH2A1, APOL5, INO80B, CORO1C, AGRP, DPEP1, REXO1, GCM2, RFPL4A, TKT, CACNA1G, RNASE4,
FAM9B, GPR139, HOXC10, TKTL2, PDE6A, MKX, GPR62, EIF4A2, OVOL3, PCDH8, TCEAL8, CRLS1, CIMIP2A, ZC3H15, PYURF, ENTHD1, MAGEB5, TEX55, GARIN6, SMOC1, SRRM3, VIPR2, MAGEB10, NIPAL3, MRGPRD,
RIT2, TEX14, HOXC8, PRDM14, HROB, ARL6IP4, RSPH10B, KRT19, MORC3, SPDEF, CCKAR, PLK5, UTRN, XRCC6, PNRC2, S100A5, MEIOC, NCAPH2, EMX1, TNRC6B, ITGA11, CCNG1, KCTD10, AMZ1, CLIC1,
SLC12A3, EEF2, RARRES2, MAGEB17, ETS1, EPC2, GARIN1B, DMBX1, UMAD1, EIF4E1B, FFAR3, KRT7, ZMYM2, IFNL2, MYO1A, SYT2, OTUD1, GABRB3, SSMEM1, VRTN, GPR173, DHX15, SYS1, FOXN1, CHST8,
RPS18, CACNG1, SCARB2, H2AP, SYT6, LDHC, BEX3, ANGPTL6, C1QTNF4, OTUD6A, HTR1D, HIF1A, OR10S1, ENO1, ALLC, KRT27, CHRNA3, ADCY1, CCDC42, NGB, PCNP, KRTAP8-1, KCNJ16, TBX10, DEFA4,
LIFR, HDAC10, TULP2, KRT83, NTN3, PLCB2, PNLDC1, TMC1, LKAAEAR1, GNG4, CALCR, OR8K1, LCN10, NEXMIF, CABP5, BIRC7, PSME2, PIAS1, NPY4R2, HYOU1, VMP1, MROH8, SLC30A2, CCPG1, FBXO11,
CYSRT1, RBMS2, C4B, ESPL1, PRKD3, ANKRD34B, TLX3, CARTPT, RNF17, PHF3, ARSA, CPXCR1, GLRA1, CCR9, ATXN2, OR10Q1, PPEF2, ADIG, HOXC5, UBE2U, PDZD9, LRRC26, PARG, PMEL, ANAPC16,
TMEM215, ETS2, TMEM74, EXD1, CAVIN1, FOXN4, DAPL1, ADGRG7, FAM120AOS, CBLL2, DACH2, LHX2, IFT38, OR4C3, NYAP1, CNOT7, SLC22A24, LTB, EPB41L3, INO80E, AARS1, LRRC53, NUP210L, CNPY1, FOXB1,
PSPC1, OR6P1, DHH, TBX4, TNFSF18, CCNK, KLF10, SLC15A5, ASB10, BEGAIN, NEURL1, POLR2F, HES3, CCT7, GPR19, SMURF2, IFNA5, GPR21, ANKRD34C, NODAL, EPHA6, PGBD4, MOAP1, KSR2, RTL4,
MFSD6, CYFIP1, MYO1H, TNFAIP3, ZFP91, RPGRIP1, EVI2B, DRAXIN, SPATA9, TMIGD1, CHODL, PPA1, OR2D3, ADGRF4, SPTBN1, RBL2, NCOA1, ANXA4, MTUS2, IFNA7, CFC1B, KLHL31, TPM2, GTF2A2, BFSP2,
KRT72, GRM7, DCHS2, PDCD2, CNBD2, CDCA2, NR0B1, BSPH1, CES1, CNGA1, OR51T1, FGG, LMAN1, PPP2R1A, ANXA3, S100Z, TMEM123, GPAA1, YPEL5, SLC61A1, DNMT3B, NONO, NARS1, GJD2, GPR135,
CATSPERB, TMED9, HHIPL2, KIF25, TNXB, GALNT8, HSPA1B, PIF1, VWC2, KCNA10, BPIFB1, GPR83, ZNF146, GPR179, PNPLA2, PPIB, MTIF3, RFPL4AL1, APH1A, MYO3A, ZNF80, TNFRSF1A, NPFFR1, RAET1E, CD9,
BTG1, OR6F1, STAU1, MYH1, GTPBP1, ZNF608, FGL2, HOXA1, MDH2, CABP7, POLE4, ANKLE2, GLYAT, VAT1, FOS, COL2A1, DEPDC1B, DLX3, DIRAS2, MAGED1, ATOX1, BSX, BEND4, SLC10A4, KRT12,
ASMT, NEUROD2, PRX, RIMS2, TVP23A, DISP3

Gene list: RESPIRATORY SYSTEM
